# Exosome

Organism: Sus scrofa
Source: miEAA, RNALocate mature

microRNAs (194):
ssc-let-7a, ssc-let-7c, ssc-let-7d-3p, ssc-let-7d-5p, ssc-let-7e, ssc-let-7f-3p, ssc-let-7f-5p, ssc-let-7g, ssc-let-7i-3p, ssc-let-7i-5p, ssc-miR-1, ssc-miR-100, ssc-miR-101, ssc-miR-103, ssc-miR-106a, ssc-miR-107, ssc-miR-10a-5p, ssc-miR-10b, ssc-miR-122-3p, ssc-miR-122-5p, ssc-miR-124a, ssc-miR-125a, ssc-miR-125b, ssc-miR-127, ssc-miR-1271-3p,
ssc-miR-1271-5p, ssc-miR-128, ssc-miR-1285, ssc-miR-129a-3p, ssc-miR-129b, ssc-miR-1306-3p, ssc-miR-1306-5p, ssc-miR-1307, ssc-miR-130a, ssc-miR-130b-3p, ssc-miR-130b-5p, ssc-miR-133a-3p, ssc-miR-1343, ssc-miR-139-5p, ssc-miR-140-3p, ssc-miR-142-3p, ssc-miR-142-5p, ssc-miR-143-3p, ssc-miR-143-5p, ssc-miR-145-5p, ssc-miR-146b, ssc-miR-148a-3p, ssc-miR-148b-3p, ssc-miR-149, ssc-miR-151-3p,
ssc-miR-151-5p, ssc-miR-152, ssc-miR-15a, ssc-miR-15b, ssc-miR-16, ssc-miR-17-3p, ssc-miR-17-5p, ssc-miR-181a, ssc-miR-181b, ssc-miR-181c, ssc-miR-181d-5p, ssc-miR-183, ssc-miR-1839-3p, ssc-miR-1839-5p, ssc-miR-184, ssc-miR-185, ssc-miR-186-3p, ssc-miR-186-5p, ssc-miR-18a, ssc-miR-190b, ssc-miR-191, ssc-miR-192, ssc-miR-193a-3p, ssc-miR-193a-5p, ssc-miR-196b-3p,
ssc-miR-199a-3p, ssc-miR-199a-5p, ssc-miR-199b-3p, ssc-miR-199b-5p, ssc-miR-19b, ssc-miR-204, ssc-miR-205, ssc-miR-206, ssc-miR-20b, ssc-miR-21-3p, ssc-miR-21-5p, ssc-miR-210, ssc-miR-219a, ssc-miR-22-3p, ssc-miR-22-5p, ssc-miR-221-3p, ssc-miR-222, ssc-miR-2320-3p, ssc-miR-2320-5p, ssc-miR-23a, ssc-miR-23b, ssc-miR-24-1-5p, ssc-miR-24-3p, ssc-miR-26a, ssc-miR-27a,
ssc-miR-27b-3p, ssc-miR-27b-5p, ssc-miR-28-3p, ssc-miR-296-5p, ssc-miR-299, ssc-miR-29a-3p, ssc-miR-29a-5p, ssc-miR-29b, ssc-miR-29c, ssc-miR-30a-3p, ssc-miR-30a-5p, ssc-miR-30b-3p, ssc-miR-30b-5p, ssc-miR-30c-5p, ssc-miR-30d, ssc-miR-30e-3p, ssc-miR-30e-5p, ssc-miR-320, ssc-miR-323, ssc-miR-324, ssc-miR-326, ssc-miR-328, ssc-miR-331-3p, ssc-miR-331-5p, ssc-miR-338,
ssc-miR-339-3p, ssc-miR-339-5p, ssc-miR-340, ssc-miR-342, ssc-miR-345-3p, ssc-miR-345-5p, ssc-miR-34a, ssc-miR-34c, ssc-miR-361-3p, ssc-miR-361-5p, ssc-miR-362, ssc-miR-363, ssc-miR-365-3p, ssc-miR-365-5p, ssc-miR-374a-3p, ssc-miR-374a-5p, ssc-miR-374b-5p, ssc-miR-378, ssc-miR-382, ssc-miR-423-3p, ssc-miR-423-5p, ssc-miR-425-3p, ssc-miR-425-5p, ssc-miR-429, ssc-miR-4331-3p,
ssc-miR-4331-5p, ssc-miR-4332, ssc-miR-4334-3p, ssc-miR-4334-5p, ssc-miR-451, ssc-miR-455-3p, ssc-miR-455-5p, ssc-miR-486, ssc-miR-491, ssc-miR-497, ssc-miR-499-5p, ssc-miR-500-3p, ssc-miR-500-5p, ssc-miR-504, ssc-miR-505, ssc-miR-532-3p, ssc-miR-532-5p, ssc-miR-574-3p, ssc-miR-574-5p, ssc-miR-664-3p, ssc-miR-664-5p, ssc-miR-676-3p, ssc-miR-676-5p, ssc-miR-7-3p, ssc-miR-7-5p,
ssc-miR-7134-3p, ssc-miR-7134-5p, ssc-miR-7137-3p, ssc-miR-7137-5p, ssc-miR-744, ssc-miR-769-3p, ssc-miR-769-5p, ssc-miR-885-3p, ssc-miR-885-5p, ssc-miR-9-1, ssc-miR-9-2, ssc-miR-92a, ssc-miR-92b-3p, ssc-miR-92b-5p, ssc-miR-935, ssc-miR-98, ssc-miR-99a-3p, ssc-miR-99a-5p, ssc-miR-99b
